regulation of extrinsic apoptotic signaling pathway
Homo sapiens, miEAA, miRPathDB GO Biological process mature

microRNAs (40):
- hsa-miR-106a-5p
- hsa-miR-125b-5p
- hsa-miR-128-3p
- hsa-miR-133a-3p
- hsa-miR-133b
- hsa-miR-135a-5p
- hsa-miR-138-5p
- hsa-miR-146a-5p
- hsa-miR-153-3p
- hsa-miR-17-5p
- hsa-miR-181a-5p
- hsa-miR-181b-5p
- hsa-miR-182-5p
- hsa-miR-184
- hsa-miR-19a-3p
- hsa-miR-200a-3p
- hsa-miR-200c-3p
- hsa-miR-205-5p
- hsa-miR-206
- hsa-miR-21-5p
- hsa-miR-212-3p
- hsa-miR-218-5p
- hsa-miR-22-3p
- hsa-miR-26a-5p
- hsa-miR-29a-3p
- hsa-miR-29b-3p
- hsa-miR-29c-3p
- hsa-miR-301a-5p
- hsa-miR-3201
- hsa-miR-34a-5p
- hsa-miR-376c-3p
- hsa-miR-429
- hsa-miR-4307
- hsa-miR-451a
- hsa-miR-4791
- hsa-miR-494-3p
- hsa-miR-518c-3p
- hsa-miR-892b
- hsa-miR-92a-1-5p
- hsa-miR-96-5p
